# ZNF684 (zinc finger protein 684)

Organism: Homo sapiens
Source: ChEA3 tissue library, retina
Content: genes co-expressed with the factor in samples of this tissue

Co-expressed genes (300):
TIGD6, HNRNPCP7, STKLD1, MORF4L1P1, UBXN8, IRGM, RP11-124D2.7, ZNF619, DTWD2, GVQW1, OR2AK2, RPS20P22, ADH6, DEPDC4, AP000641.1, DNAJB13, GTF2IP11, KCNMB3, RP11-715G15.2, POLR2J4, RP11-648O15.1, SLC51A, TIRAP, AC005154.7, MSS51,
MED18, ABHD1, AC009967.3, PRH2, TEDDM1, R3HDM2P1, FXN, AGBL3, FSAF1, AC010886.2, DBR1, NDUFA5P2, HDAC1P2, RP11-175B9.2, RP11-444E17.6, SPATA31H1, WDR5B, SEPTIN14, ZPBP2, AC027612.3, RFESD, HEPHL1, DMGDH, CEP164P1, LDHC,
RP11-231P20.6, IAPP, OR2L6P, GPR63, RHBG, SLC30A2, ZCWPW2, FDXACB1, TRIM17, KICS2, FER1L5, ABHD18, UBE3D, BNIP3P28, CCDC81, DUSP19, ZNF595, SPATA1, GHR, INIP, DUSP28, CYP20A1, RP11-820K3.3, AAMDC, NBPF25P,
ETFDH, CTB-179I1.3, GDPD4, CIDECP1, C9orf85, ZNF16, CTD-2651B20.5, LAX1, RHD, KLRG1, XKR5, MTRES1, LIAS, RP11-483G21.3, FCRLA, RP11-157K17.5, THAP6, RP11-55K22.2, UQCRHL, NMNAT1, EFHB, HSD17B7, CCDC163, CC2D2B, AL365202.1,
LDHAL6A, PUS10, RP11-33E24.3, DLEC1, OAZ3, GBP6, BET1, AGGF1P8, RP11-705C15.2, C5, CTD-2179L22.1, ZNF2, KCTD18, MISO1, RPS3AP29, TRNT1, MTND1P10, FDX1, AC008914.1, RP11-680E19.1, PRDM9, C10orf67, TAF9BP1, TMEM68, RP3-344J20.1,
IGSF5, GPR83, TTC16, GLP1R, PPIL3, SPDYE3, CTC-539A10.7, TBCAP3, SLC25A34, LAMB4, TBC1D27P, LINC00933, PLA2G4F, MRPL42, AP004289.1, ZNF273, RP11-173G21.1, RP11-504G3.4, IQCC, MTERF1, MTND2P5, CFAP20DC, C11orf16, NUDT6, SLC23A1,
FAM9C, RP3-453I5.2, VENTX, DCLRE1C, ERVFRD-1, PDCL3P6, DNAAF10, RP11-340I6.6, ASZ1, CATIP, QRSL1, NME9, ZNF969P, ZNF80, NME6, FAM86B3P, MLXIPL, C1orf50, CTB-50L17.14, CCDC38, OR2L5, NUDT16L2P, DISP1, GLYATL1, PLG,
RCL1, MAP1LC3B2, MYO1H, ANAPC10, HMGB1P39, RP11-849H4.2, ZSCAN4, CTD-2369P2.10, EBLN2, IARS2P1, RP3-399J4.4, CFL1P1, CENPL, RP11-214K3.5, CTBP2P5, AC012513.4, CTB-164L20.1, ANKRD7, NUCLEOLINP1, CTSLP2, TSSC2, ATP6V0A2, ACOXL, FLG2, MEIG1,
HSD17B7P2, SLC35A3, CCR9, STK33P1, GJD4, ABRAXAS1, HUS1, LHCGR, SNIP1, SRD5A3, ZNF620, CIMIP5, SLC60A2, RP11-380G5.3, NANOGP5, RP11-814E24.3, ZFP42, ZNF563, ZCWPW1, RP1-305G21.1, HSPD1P14, RP11-694I15.7, STMND1, AL353662.1, FHAD1,
RP11-674I16.1, RP11-617J18.1, MARVELD3, CEP19, PDSS2, TESMIN, RP11-175M2.1, FLJ42102, FCRL1, HEATR4, RP11-678L1.1, RPP38, RP11-159H10.4, FRRS1, BEST4, NUTM2G, GEMIN2, RAD51B, TTPA, RP11-316M21.9, B3GALNT2P1, ACSBG1, KHDC1, CMB9-22P13.1, CFAP68,
EMC3-AS1, SYCP3, PRSS51, WEE2, AC004076.7, RP11-333E13.4, AKR7L, RP11-1223D19.1, VWA5B1, PECR, TMEM17, AK3P3, WDR97, ZNF859P, CHST5, SDHAF4, RP11-93O17.2, CTD-3006G17.2, RP11-677N16.1, NANOGP1, BCL2L15, DFFB, POU5F1B, ZNF812P, C5orf22,
SPDYE11, RP11-294O2.1, CD160, PRDM14, MALRD1, SIGLEC15, AC114812.9, MSANTD1, RP11-465B22.3, GGNBP1, ZNF658, AUNIP, ATG10, NBPF2P, CCDC73, MORN3, RP11-360D2.1, RP11-694O4.1, SCNM1, RP11-188C12.2, AGBL2, SHQ1, SEC14L1P1, NEK5, CLDN18
